Organism: Macaca mulatta
Source: Gene Ontology annotations
Aspect: biological process
Evidence codes: IEA electronic annotation

Genes annotated directly (1):
- RC3H1 (ring finger and CCCH-type domains 1): involved in, IEA

Further genes annotated to more specific terms (20):
AGO2, CNOT1, CPEB3, CSDE1, DHX36, DHX9, HELZ, HNRNPD, HNRNPU, IGF2BP1, PABPC1, PAIP1, SYNCRIP, TENT4A, TNRC6B, TNRC6C, TOB1, ZFP36, ZFP36L1, ZFP36L2

GO term: regulation of nuclear-transcribed mRNA catabolic process, deadenylation-dependent decay
Any process that modulates the frequency, rate or extent of nuclear-transcribed mRNA catabolic process, deadenylation-dependent decay.
Identifier: GO:1900151
Synonyms: regulation of deadenylation-dependent mRNA decay; regulation of mRNA breakdown, deadenylation-dependent decay; regulation of mRNA catabolic process, deadenylation-dependent; regulation of mRNA catabolic process, deadenylylation-dependent; regulation of mRNA catabolism, deadenylation-dependent; regulation of mRNA catabolism, deadenylylation-dependent
Parent terms: is a regulation of mRNA stability
Regulates: regulates nuclear-transcribed mRNA catabolic process, deadenylation-dependent decay
Child terms with annotated genes: negative regulation of nuclear-transcribed mRNA catabolic process, deadenylation-dependent decay (10); positive regulation of nuclear-transcribed mRNA catabolic process, deadenylation-dependent decay (11)
